Organism: Homo sapiens
Source: Probes & Drugs

Targets (4):
- ADH1B (alcohol dehydrogenase 1B (class I), beta polypeptide): biochemical pActivity 6.48
- ADH1A (alcohol dehydrogenase 1A (class I), alpha polypeptide): biochemical pActivity 4.51
- ADH1C (alcohol dehydrogenase 1C (class I), gamma polypeptide): biochemical pActivity 5.31
- ADH7 (alcohol dehydrogenase 7 (class IV), mu or sigma polypeptide): biochemical pActivity 4.96

Compound: N-Benzylformamide
